Organism: Dictyostelium discoideum
Source: Gene Ontology annotations
Aspect: biological process
Evidence codes: ISS sequence or structural similarity

Genes annotated directly (1):
- aslA-1 (hypothetical protein): acts upstream of or within, ISS

GO term: pyruvate fermentation to acetate
The anaerobic chemical reactions and pathways resulting in the breakdown of acetate, yielding energy in the form of ATP.
Identifier: GO:0019654
Parent terms: is a acetate metabolic process; is a pyruvate fermentation
